Organism: Homo sapiens
Source: Harmonizome
Sets of proteins targeted by drugs by data aggregation

SSTR2 (MALTOTRIOSE-[125I][TYR3,THR8]OCTREOTIDE)
ESR2, ESR1 (LASOFOXIFENE TARTRATE)
SLC22A6, CXCL8 (CIDOFOVIR ANHYDROUS)
IFNL3, KRAS (PARITAPREVIR)
GPR139 (ZELATRIAZIN (TAK-041))
P2RX1, CYP2D6 (MRS 2219)
CCR2, CCR5 (BMS-813160)
FDFT1 (E5700)
DDR1, KIT (COMPOUND 7K [PMID: 23521020])
YES1 (GSK-1030062A)
CX3CR1 (CX3CL1; chemokine (C-X3-C motif) ligand 1.  (NCBI Entrez Gene Database, 6376))
HTR1A (S-15535)
CASP3 (PAC1)
CCL22 (RECOMBINANT FRACTALKINE)
MRPL36, RPSA (LEFAMULIN ACETATE)
NPY5R, NPY2R (NPY-(2-36))
P2RX2 (PSB-10211)
CYP2A6, CYP2E1 (COMPOUND 23 [PMID: 17125252])
FAAH (BIA 10-2639)
FPR2 (MHC BINDING PEPTIDE)
CHRM1, CHRM5, CHRM2, CHRM4, CHRM3 (SCOPOLAMINE; A tropane alkaloid that is the (S)-tropic acid ester of 6beta,7beta-epoxy-1alphaH,5alphaH-tropan-3alpha-ol. (Chemical Entities of Biological Interest Ontology, CHEBI_16794))
NR1H4 (TUROFEXORATE ISOPROPYL)
TNFRSF10A (SC-67655)
FPR2 ([125I-TYR]AC2-26)
CXCR6 (CXCL16; chemokine (C-X-C motif) ligand 16.  (NCBI Entrez Gene Database, 58191))
CHRM1 (NGX267)
CHRM5 (BELLADONNA EXTRACT, USP)
RAD52 (CETYLPYRIDINIUM CHLORIDE)
FAAH (JNJ-42165279)
F2R, SERPINE1 (DALTEPARIN)

Collection: DGIdb Drug Targets 2026
